Organism: Homo sapiens
Source: Harmonizome dataset GeneRIF Biological Term Annotations
Set type: biological term
Association: gene-biological term associations from literature-supported statements describing functions of genes
Measurement: association by literature curation

Genes (8):
ANAPC2 CCAR1 DNAJB2 MYC EGFR CAPZA1 RCAN1 JUND

Gene set: carp1
